# dopaminergic neuron axon guidance

Organism: Homo sapiens
Source: Gene Ontology annotations
Aspect: biological process
Evidence codes: IEA electronic annotation; ISS sequence or structural similarity

The chemotaxis process that directs the migration of an axon growth cone of a dopaminergic neuron to a specific target site in response to a combination of attractive and repulsive cues.

Genes annotated directly (3):
- FZD3 (frizzled class receptor 3): involved in, ISS; IEA
- CELSR3 (cadherin EGF LAG seven-pass G-type receptor 3): involved in, ISS
- VANGL2 (VANGL planar cell polarity protein 2): involved in, ISS; IEA

Further genes annotated to more specific terms (3):
- RYK (receptor like tyrosine kinase)
- WNT7B (Wnt family member 7B)
- WNT5A (Wnt family member 5A)

Identifier: GO:0036514
Synonyms: DA axon guidance; dopaminergic axon guidance; mdDA axon guidance
Parent terms: is a axon guidance
Child terms with annotated genes: chemoattraction of dopaminergic neuron axon (1); chemorepulsion of dopaminergic neuron axon (2)
